Transcription factor: ZBTB14 (zinc finger and BTB domain containing 14)
Species: Homo sapiens
Database: ChEA3 tissue library, retina
Content: genes co-expressed with the factor in samples of this tissue

Co-expressed genes (300):
MAP2K4, MMD, RAB11A, COIL, ZNF24, ULK2, SLTM, RNMT, APPBP2, MAGOH2P, RP11-835E18.4, PAFAH1B1, USP7, MAPK6, ZNF287, RPRD1A, ZNF180, BEX4, ZNF550, HTATSF1, PRPSAP2, RABEP1, DCAF7, RELCH, ZIK1,
NHS, ZFP3, ZNF627, ZNF443, SH3GL3, MOSMO, LTN1, ZNF582, SUGP2, MSI2, MTNAP1, WDR44, VAPA, GPRASP3, PJA1, KIAA0753, HDHD2, ZNF606, CTD-3018O17.5, ANP32A, MSL1, POLI, MORC3, ZNF577, ZNF763,
LUC7L3, MAGEE2, ZNF711, MEX3C, ZNF136, ZNF232, POLR3F, CCDC117, ZNF821, ARPP19, PIAS1, GABPA, CERK, SMARCE1, RP11-420K14.3, DDX5, ZNF146, DCTN5, ZNF671, VBP1, ZCCHC14, INTS6L, SPIN3, ZNF737, FAM219B,
RADX, MTMR4, ZNF594, FEM1B, DLG3, TCEAL7, PIP4K2B, THOC1, ZNF700, PAK5, PRKAR1A, ZNF607, PEG3, BNIP3P9, CRKL, ZFP1, CDH20, ZNF350, GPRASP2, ZNF211, RP5-981L23.2, ZNF134, SNN, MED13, CLDND1,
WSB1, CTC-325H20.7, RBBP6, ZNF609, CNTNAP4, ZMAT1, CCNI, ST13, SKA2, ZIC3, RAB28P5, AMZ2P1, DDX42, IGLV5-52, ATOSA, RSPH14, URI1, NUDT11, HMGN2P15, OFD1, SCML1, NUP62CL, MPO, ZNF254, TAF9B,
DYRK1A, HMGN1, COX11, MBTD1, BTBD3, RP11-266L9.6, PCYT1B, ZNF418, KLHL14, HDX, ZNF776, ZNF304, ZNF302, ZNF420, RP11-242D8.2, USP43, BRWD3, LEO1, RHOT1, GABPB1, KCTD15, ZNF271P, BSPH1, NXF2B, PCDH19,
TARS3, GATM, SPRY3, RPS6KB1, ZKSCAN2, C21orf91, TAOK1, VEZF1, ZNF260, GTF2A1, NLGN4X, AC074141.1, SLC7A3, ZNF507, ZNF491, ADAMTS18, FOXO4, COQ7, HELZ, TNRC6A, ZNF135, TENM1, PGRMC1, TCP11X2, DPY19L3,
ZNF181, ZNF112, CEP95, C19orf18, SMIM17, ZNF778, PABPC5, CLPX, CTCF, PPP4R1, CCP110, PAK3, UBB, CBX1, MTCYBP21, DACH2, TEKT1, VSTM2B, CTC-360J11.4, ZNF781, ZNF833P, TEX14BP, KIZ, YWHAE, SS18L1,
PARP16, ARK2C, LYSMD4, LRRC37B, UBE3A, USP10, LINC02693, GSTM3P1, SMAD4, SHISA7, CH17-258A22.4, PAXBP1, LLNLR-285B5.1, ZNF664, NALF2, MAPRE2, TMEM87A, ZNF738, LRRC49, HCN4, RBM18, ATXN7L3B, TTC3, VN1R107P, SEZ6L,
ZSCAN29, IFT27, ANKRD46, RP11-382A20.3, DDX17, TLK2, DHX40, RP5-1028K7.3, TMLHE, MTND6P21, ELP5, PAIP2, LSM14A, YWHAQ, SMAP1, TMEM35A, RP11-420K14.2, GNA13, SEPTIN3, SCML2P2, ARMCX1, MORF4L1, TMSB15A, GOLGA6L9, WNK3,
ZNF528, APH1B, SETBP1, TSLIG3B, EWSR1, SUZ12, RP11-255H23.2, IREB2, ESF1, PMEPA1, DNAAF9, RBM39, KLHL15, MPHOSPH6, PNPLA8, AC006116.22, CASC3, HMG20A, DCAF12L2, ZNF253, ASXL3, ZBED4, GNG2, RBMX, ZFP90,
SLC9A6, MSANTD4, ZIM2, MAPK1, GPM6B, CIRBP, ZNF532, STX12, RAB39B, ZNF559-ZNF177, GNAL, FYTTD1, GREB1L, VN1R108P, ZNF521, TMEM121B, ZNF841, ZNF461, RHBDL3, NAP1L3, CD24, ATRX, ZNF397, SRSF5, KDM6A
